Gene set: PDE5A
Species: Homo sapiens
Database: Harmonizome dataset Pathway Commons Protein-Protein Interactions
Description: phosphodiesterase 5A, cGMP-specific. This gene encodes a cGMP-binding, cGMP-specific phosphodiesterase, a member of the cyclic nucleotide phosphodiesterase family. This phosphodiesterase specifically hydrolyzes cGMP to 5'-GMP. It is involved in the regulation of intracellular concentrations of cyclic nucleotides and is important for smooth muscle relaxation in the cardiovascular system. Alternative splicing of this gene results in three transcript variants encoding distinct isoforms. [provided by RefSeq, Jul 2008] (NCBI Entrez Gene Database, 8654)
Link: http://www.ncbi.nlm.nih.gov/gene/8654
Set type: interacting protein
Association: protein-protein associations from low-throughput or high-throughput protein-protein interaction data
Measurement: association by data aggregation

Genes (6):
- UBC (ubiquitin C)
- CASP3 (caspase 3)
- PRKG1 (protein kinase cGMP-dependent 1)
- PPAT (phosphoribosyl pyrophosphate amidotransferase)
- PRKACA (protein kinase cAMP-activated catalytic subunit alpha)
- ITPR1 (inositol 1,4,5-trisphosphate receptor type 1)
